Compound: diltiazem
Species: Homo sapiens
Database: DSigDB
Evidence: approved drug, PubChem bioassay activity

Targets (9):
- ABCB1 (ATP binding cassette subfamily B member 1): IC50 42.658 uM
- CYP1A2 (cytochrome P450 family 1 subfamily A member 2)
- CYP2C19 (cytochrome P450 family 2 subfamily C member 19)
- CYP2C9 (cytochrome P450 family 2 subfamily C member 9)
- CYP2D6 (cytochrome P450 family 2 subfamily D member 6 (gene/pseudogene))
- CYP3A4 (cytochrome P450 family 3 subfamily A member 4): Ki 0.1 uM; IC50 1.8366 uM; Potency 3.9811 uM
- KCNH2 (potassium voltage-gated channel subfamily H member 2): IC50 17.3 uM; IC50 17.378 uM
- SLC22A1 (solute carrier family 22 member 1): IC50 12.4 uM
- TDP1 (tyrosyl-DNA phosphodiesterase 1): Potency 26.6086 uM
